cell-cell
Homo sapiens, Harmonizome dataset Phosphosite Textmining Biological Term Annotations

Set type: biological term
Association: protein-biological term associations by occurrence of biological term in abstracts of publications describing phosphosite on protein
Measurement: association by text-mining

Genes (108):
PARD6A IQGAP1 GPSM2 CDCP1 CTNND1 SIPA1L1 CEACAM1 TP53 TCF3 CCDC88A LLGL2 PAK1 SCRIB ANXA2 CRK CBY1 AJUBA GJA1 MAPK14 SLC3A2 AHR MSN OCLN CREB1 CDH5
MAPK1 SGK1 ITGB2 FES EPHB1 ADD2 AMOT CLDN5 MAPK9 AKT1 F11R MYL9 ANXA1 BLK PECAM1 DLGAP1 NECTIN2 EPHA2 PRKD1 ADD1 PAG1 KRT8 SRC JAM2 ADD3
CNN3 PSEN1 PXN RB1 LLGL1 MYL12B EGFR FOXO3 VASP PLCG2 ICAM3 CLDN4 MAPK8 CD44 LGALS3 RACK1 SNAI1 PLEKHG5 CAV2 PRKCD LASP1 MAPK3 PVR PTK2 PTK2B
PARD3 GSK3A CDKN1B WBP2 MET NPM1 STAT3 YAP1 PTPN1 SDC2 CFL1 CTNNB1 NPHS1 BTG1 DSP AQP5 CDH1 NF2 AFDN EFNB2 CTTN GIT1 RDX EZR NR1I2
BAIAP2 SNAI2 GSK3B CAV1 VCL RIN1 L1CAM PTEN
